Transcription factor: NUP153 (nucleoporin 153)
Species: Homo sapiens
Database: TFLink, small- and large-scale evidence

Targets (2567):
ZDHHC7, HEATR1, ZNF143, TAF3, PHB2, ERBIN, SBNO2, MAML1, THOC1, POLR1H, KLHL17, JAK2, CNTNAP4, BNIPL, CENPL, UCHL5, PRKAB1, CDC40, MORF4L1, ARL2-SNX15, MYO9A, GPHN, CLUL1, FPGS, CDT1,
VPS26C, RPL32, TRA2B, AIP, AGBL5, UTRN, TIMM9, XPC, MED6, ASCC2, DPM1, WDR43, DDB2, NKAPD1, SUMO3, SEH1L, PSMA7, CRBN, DNAJB1, RPL13, CNST, GEMIN6, RBPJ, ACTR1B, THAP5,
ZDHHC12, ATRN, RWDD2B, ERMARD, GPN3, ORMDL3, POLR1A, C19orf44, LRRC28, LTBP4, RGR, PARS2, RNPS1, TOE1, GDPD5, POLR3F, ZFP62, NFE2, HNRNPH3, MTSS2, CD46, TET3, SUPT4H1, MLEC, AP1AR,
NSUN2, CAPN15, SLC27A4, SIL1, POLE3, SFT2D3, EIF1B, MYC, FMNL3, STAT5B, GRK6, DNAJC21, DCP1A, MARCHF1, AGAP6, XKR9, APOBEC3C, LMBRD2, NDUFB7, SLC35E2A, VWA7, MAZ, PPP1R12C, MC1R, C1QTNF1,
CCT7, CABLES2, CENPC, UBQLN4, GNL1, TTC9C, PAK1, GYS1, LUC7L2, FBH1, TMEM53, ZNF107, DENND1B, RPS12, ATXN7L2, HNRNPUL2-BSCL2, NUDT16, DGKZ, ZNHIT2, MVB12A, STX7, PLEKHG4, NARS2, HNRNPU, PRKACB,
ZNF100, RGS18, FIS1, EMG1, UTP3, GRPEL1, SLC27A5, IPO8, PLAUR, SERINC3, MVK, MRPL14, GALNT5, BANP, CAPN2, PRMT5, RAB5C, MED16, HIBADH, AIDA, AHCYL2, PAFAH1B3, EIF2AK1, DEGS1, SLC9A6,
SEC22C, SLC25A51, LARS1, KAT8, PARK7, ZNF443, ZNF791, SPATC1L, PPP1R3B, PKM, RNF34, FKBP8, ZNF584, CCDC174, GOLGA5, BRPF1, TIMM17A, CDK9, UEVLD, IL5RA, CTNND1, EXOC3L1, LDLR, FTSJ1, ERBB2,
WDR73, TRAPPC3, TMEM208, HS2ST1, SRSF1, RUSF1, CENPW, DAB1, RABEP1, NUP107, ACVR1B, AHI1, PAIP2, ZNF510, SMIM12, PABPC1, PRORP, ADSL, ANKRD23, SEC24C, TMEM116, BCLAF1, PSMD8, ST3GAL5, MED13,
EGLN2, GATC, CYRIB, AGFG2, N4BP1, XPO6, PRKAB2, MYO9B, ATP1B2, MTFR1L, SEC14L1, FAM133B, PNPLA8, RPS17, MEN1, SARAF, SNRPD1, CCDC107, SF3B3, GALNT11, RNF141, SH3GL1, FRA10AC1, DHTKD1, AGK,
VPS28, ZBTB17, RGS22, METTL1, MXD1, PAFAH2, CARM1, RPS29, TBC1D10A, RBM48, RIMOC1, AP4E1, TSNAX-DISC1, SNRPB, SRRM5, KIAA0586, ANXA2R, CCDC90B, VILL, ZNF280D, GRIPAP1, METAP2, GABPB2, DDX39B, SEPTIN5,
PDXK, XPR1, TOMM40L, TCF12, RPL23A, FUZ, ATP2B4, CNIH2, CNRIP1, KLF11, TIMM10, SIMC1, ADCK5, URGCP, RPS15, PHTF2, RNPEPL1, DACT3, AAMDC, METTL3, NCOA7, NDUFB2, JSRP1, DCAF10, RPL41,
DCTN1, H4C1, HNRNPR, PA2G4, UBR3, PHYHIP, CCDC116, MST1, POP4, CHFR, GET3, CEP104, PFDN6, APOBEC3D, KCNK1, KLHDC10, TUSC2, LTBP3, SDHAF3, CCND3, HSPA8, TRIM52, KCTD20, PLK3, HOOK2,
RNF168, GMPPB, RRAS, WASF2, DDX19B, STATH, CALM3, MIER2, TSSC4, QARS1, STX10, PIERCE1, NR2C2AP, ATP5ME, BECN1, DDX49, TM9SF4, EEF1AKMT3, MDC1, PCDH12, EFHB, SESN2, RBM34, PPARD, LAMP1,
DNAJC16, RRBP1, ADD1, TAL1, TMPPE, TBC1D10B, STAT3, SRGAP3, MSX1, EEF1A1, SUN1, RPL26L1, AMD1, KLHL22, KLRC4-KLRK1, CACNA2D4, TLR5, ERCC6L2, MRPL27, CCNL2, PRICKLE4, DDX6, WDR18, TAS1R1, ARAP1,
NRBP2, C19orf25, RFX1, C8orf44, CDKL3, ESD, KBTBD7, RASD1, RNASEH2C, TTC33, MTNAP1, CENPT, LGI4, DDOST, POM121, GSTM4, TUBB4B, MSANTD3, ATG16L2, SLC16A3, NUDT13, TMEM191C, ERMAP, ITPR1, DYNC2I2,
U2AF2, EXOSC3, PIAS3, SPATA1, DLX2, SMARCD3, NUB1, FBXO8, WDR70, CDK10, UNC13D, SLC2A9, ABT1, DNAJC18, SAMD10, ZNF106, MSH4, FADS1, HK1, TMEM106A, NCDN, ALKBH7, SLC39A7, DSTYK, RPL18A,
GORASP2, PRPF40B, ADK, PPP4R1, TRNT1, BAG6, ZNF576, USP2, PHC2, RBBP6, LMBRD1, KIFC3, TMPO, SMG7, EPB41, HMGCR, BIN1, ZBTB41, ZZZ3, UROD, ZNF593, ALKBH6, DARS2, IGF2R, GRWD1,
ZNF684, LRRC8A, IER5, ITGA9, AASDHPPT, IFNGR1, EIF6, RAB3A, USP3, TNFAIP3, SLC17A5, NDC1, NMT1, POU2F1, TBX1, RAD54B, PDIK1L, CLCN3, NOL8, HDAC8, KCTD2, SCAF11, CDK19, CPEB1, TMEM231,
PHF19, KIFBP, AFF4, SENP8, TIPARP, SLC4A8, INPP5F, MYO1D, CCNDBP1, SETD7, INPPL1, CENPQ, SCAMP4, RPL36, ESS2, NDE1, CENPO, SETD2, PLEKHG5, ZBTB40, ARHGEF1, ZC3H7A, DEF6, TMEM9, PDCD6IP,
SCRN3, CHCHD4, SLC22A5, PAXBP1, ZDHHC8, RND2, SACK1A, STXBP3, SF1, CARINH, ZFYVE26, ATP6V1D, C9orf43, RNPEP, TBX6, KNL1, UBE2F-SCLY, TMCO6, CIC, CAVIN2, DAZAP1, RSRP1, DNAJB9, CDCA3, UPK3BL1,
MRPL30, DNAJC11, DHX34, ZSWIM8, GPATCH3, NSMAF, OCEL1, CENPS, UCP2, H3-3A, G6PC3, PPIP5K2, AP2M1, ZNF554, PDRG1, TRMT112, CCAR2, PUS7, SLC30A5, RPRD1A, ELAPOR2, IL34, IPPK, MAPK1, PLIN3,
SRSF10, RAB5A, EARS2, PRPF18, ZNF619, CEPT1, SIN3A, RPUSD4, C19orf38, IREB2, FZR1, RXRB, PHETA1, ANAPC5, SAMTOR, EXOSC6, CNPY4, TPM4, ARHGEF11, IL23R, NABP2, ARNT, SLC25A4, TTC3, TCHP,
RAB8A, MTIF2, C19orf81, KLF16, NEK2, RITA1, PPP2R1A, CNOT12, FBRS, MFSD8, AP3S2, DNAL4, PSMD3, FYB1, CLTCL1, SNAPC5, CPPED1, CEP76, RIPOR3, BPHL, PPM1F, S100A2, ZNF331, USP54, PRKAG1,
SUFU, SMARCC2, KLF7, PRPF6, TRAF4, ANO10, EP400, MEGF8, NOL7, EPRS1, SH2D3C, LRRC49, PREX2, TCAIM, U2AF1L4, STRN, PLA2G15, RAP1GAP, RPL7L1, FBXL13, UBE2Q2, BUD31, SCAND1, FZD1, GAN,
C6orf89, CASP9, ZNF444, FBXO4, ZNRD2, PIGC, TMEM44, POLR3E, MTRNR2L8, MTCH2, APOO, HARS1, AGPAT1, MGAT1, CUTA, OCLM, MAP3K10, FASTKD4, PPWD1, SUPV3L1, HIGD2B, CFDP1, PRADC1, NUP54, ADSS2,
ACTR10, C1orf105, INPP5B, GON7, MAPK1IP1L, PACC1, FLYWCH1, POR, VDAC2, IFI6, ZSWIM6, PHF5A, HSPA9, RHOC, QTGAL, CCDC32, ASB3, THAP7, KLRC4, MACF1, CENPF, HMOX2, ALDOC, TENT2, DCTPP1,
PPP2R3C, ASXL1, RUMY2, RUVBL2, MRPL45, ARMC10, CTPS2, NT5C, GUK1, MTCL2, BRF1, EMC3, PIGB, PCNA, STAT6, TMEM52, RBX1, PNRC2, INTS1, CIZ1, ESRRA, VPS11, ZNF273, GALK2, FAM184A,
CORO6, USP6NL, RAB10, PAX6, HEXIM2, PPP2R5A, BMS1, UBE2E3, ZNF627, TK2, PKN1, RCOR3, TMEM167B, VPS36, BACH1, E2F3, FAM149B1, MTOR, ACYP1, ZNF335, PRSS16, CDS2, MTRF1L, BRWD3, LINS1,
RBBP4, THBS3, COPZ1, PRR13, AUTS2, SLC39A11, SPATA24, RPS20, RER1, ASCC1, KIAA1217, CCS, ODAD4, SMIM7, CCNT1, MED25, TPCN1, RPSA, TMEM102, SPSB3, LARP1, CDK11A, TRMT61B, MORN1, GRN,
NECAB3, PPP5D1P, LSS, EIF2B4, KBTBD3, FBXL9P, RAB13, CDC42BPA, CAMTA1, MAN2C1, USP35, OPA1, MEF2C, PALB2, DCTN2, PHACTR2, CTU1, CDKN2D, FRS3, CNBD2, SLC39A13, TSPAN10, LYSMD1, PAAF1, SPRY4,
UTP6, PPP1R12A, MIOS, P3H1, STX2, ZSCAN20, NPHP1, RTF1, MBOAT2, ADCY7, DGCR2, DNAJC17, DNAJC24, PTPN4, SP7, PDAP1, PLSCR2, SCMH1, CDYL, RASSF6, TBX18, CLEC2B, NOL11, LSM2, DIP2C,
CCDC82, COX18, MEX3B, MRPL21, EIF1AD, ITGB1BP1, AHCY, RAPGEF1, CEP120, SRRM1, ATP6V0C, TFB2M, CTNNBL1, FBXO6, GPS2, BBS4, TSC22D4, RAD54L, ILF2, KLHL25, UGGT2, RBSN, SIRT1, ACO2, CCDC159,
PCNX3, DGKA, NSFL1C, CERS5, RIF1, TTC7A, ACLY, TAOK1, CNOT4, COA4, DDX21, SLC35F5, PRSS12, RFX2, MEA1, LMAN2, TUBGCP5, ATP5MF-PTCD1, RNF5, CGB2, PPP1R42, COQ8A, DIAPH1, H2AZ2, CD55,
MUC1, RPS10, SUGCT, TCF7, BPGM, CHCHD3, PHKG2, NME4, SYCP2L, RHOBTB3, MAP3K7, DNAJC4, C1orf52, ZNF3, PIP5KL1, PPP1R15A, PIGU, SLC25A44, DEPDC5, RDH10, CTTN, ZNF487, ZNF148, NBPF1, TPRN,
OSBPL3, RBBP5, SLC71A2, USP20, CITED4, EP400P1, RGS4, SLC25A23, TRAF6, TMEM218, IFT20, CUL4A, DAXX, NUF2, ROPN1L, BRD2, MDM4, ARF3, TTLL5, RNF8, ZMIZ1, ZDHHC5, CHMP5, CLCC1, CCNB2,
TTLL11, HAX1, PPP2R5B, SOCS3, NUMA1, NARS1, SSBP4, TESK2, SLC29A2, ATAD2B, PKD1L2, STOM, MTFMT, PARP3, CBLL1, UBC, ZNF160, CSK, ANG, TBXA2R, RASAL2, ATAD3A, H2BC4, LYPD6B, ELMO2,
ID3, ENSA, NKIRAS1, TCTN1, AUP1, DLGAP4, FAM193B, CCZ1B, SLC38A10, TMEM243, SACK1D, KCTD13, CYBRD1, CRABP2, ATF7-NPFF, PAQR3, ANKRD18B, SLC30A6, DBR1, PRRG2, LMLN, ALG3, NCEH1, KRTAP5-5, LARP4,
GTF2A1L, YJU2, CPSF4, TMSB10, ARID4B, SETD4, RAB37, RPS26, TOR2A, PABPN1, HNRNPUL2, SGMS1, SLC25A3, ACD, EPC2, ZBTB47, SFPQ, PSME3, LAMTOR2, HADHB, HNRNPA2B1, COQ2, SPTLC2, SLTM, SLC35D4,
HIRA, TAX1BP1, ANGPTL6, EEF2K, UAP1, MRPL40, MYDGF, LSM11, LMBR1L, KMT2C, UPP2, AP3D1, HDAC7, OBSL1, RPL38, YDJC, TSPAN14, MON1A, WDR46, PCSK7, CENPP, CDK5RAP1, C1orf159, LARS2, PPP6R2,
ZNF669, STAG3, TMEM60, WDR33, VRK3, SLC35B2, CALR3, EXT1, COA6, PTGES2, LLGL2, PDE4A, LRRC37A3, GBA1, PHF23, ARPC5L, NELFE, GLB1, TSN, ABCA3, MRPS31, RINT1, MARCHF6, DYNLT2, GAD1,
RPL37, KCNH4, DHX33, UBR2, BEND6, POC5, DRAP1, CNOT7, SPIRE2, TADA1, SLC16A1, CNOT1, ATP5PO, COP1, USP33, ERP29, RPS10-NUDT3, MITD1, FMC1, BARD1, LMNB2, ESYT1, FGF22, GDF15, NSD2,
COG4, ANGEL1, MAEA, RBKS, DBF4B, DCAF13, CD160, CPT2, KLHDC3, UQCC6, FAM228B, GPR108, TRIB1, NUP133, FAM177A1, SYF2, AGPAT3, MYL5, USP1, SMCO4, PHF13, PCLAF, SLC6A6, LMTK2, SNX19,
TATDN3, SNX1, METAP1D, PPIB, PIM1, DNAJB12, PLA2G6, MT-CO1, BRAT1, GFAP, RPL27, PLD1, ARL5A, SCLT1, RASSF1, PDC, HLTF, TRAF7, ACTR3, KCTD7, CACTIN, FAM76A, CKLF-CMTM1, TBL1X, TXNIP,
HEMK2, INO80B-WBP1, DLL1, PPA1, ZNF768, ESCO1, CHAC2, EIF2S1, ZNHIT6, UBA1, KMT5A, TBC1D5, AMN1, ACBD4, MKNK2, PLCD1, DDX39A, LYST, C1orf141, MAP3K4, FERMT3, RPLP0, TAB3, ELK4, MRPL11,
TMEM258, MIB2, PI4KB, IGLV1-51, CREBZF, DCTN4, ZNF425, PSMD11, RAE1, DXO, TRIM37, MOCS3, TLCD1, IL33R, NDUFS7, ACOXL, PMVK, PICK1, ZNF451, SPTLC1, SLC25A45, INTS8, TCF24, PSMF1, TNRC18,
ZNF385A, TRMT2A, TMEM120A, HSP90AB1, CDC20, UBR7, KCNN3, CYP20A1, GCH1, TBC1D31, ZFYVE19, PEX11B, ZNF74, UFM1, ECD, TRNAU1AP, IGLV6-57, FBXO24, GGPS1, RPA2, PLEKHH3, WEE1, CKS1B, NFATC2IP, MRPL38,
ABHD16A, SHC1, TMEM115, TUBA1B, QSOX1, CDKN1C, FXYD6, SH2B1, OMA1, MYBPHL, HSD17B12, VPS13D, TMA16, INO80C, SHOC2, SLC39A3, DRC10, KCNH1, GTF2E1, FBXW5, S100A11, UFD1, ZKSCAN2, LUC7L3, IRF9,
CYB5R4, PSMB5, DHX37, ZNF613, NDUFA9, MTG2, MED23, MRPS2, PLEKHB2, POT1, ELOC, YPEL5, PLPBP, CTSS, LGALS8, GLUL, VIRMA, EGR2, STT3A, TMEM63B, TCTN3, SAMD4B, SMIM19, ZNF174, SMC4,
COPG2, PPP1R3E, MPZ, RSF1, SNRPE, COPS3, NUP85, TSNAX, NCKAP1L, CPSF1, IRGQ, HSPA1A, MDH1, JMJD6, TMEM14B, ZBTB35, WASF1, TOMM6, FBXL17, ISG20L2, ILF3, ZBTB39, PAN2, VAMP7, RBFOX2,
CDC42SE1, PCK2, PSMG2, PJA2, OS9, RWDD1, DCPH1, DCAF16, ELL3, CD19, ARHGEF33, ZMPSTE24, S100P, MED19, ICE2, RO60, CRLS1, TYW1, VAC14, DRG2, VPS37D, DDX50, WDR24, RNF126, RPRD2,
RNF123, MMUT, RPL11, CTCF, ABCF1, ZNF678, PPDPF, PPT1, RGS6, FBXO11, IQCN, UTP11, UQCC4, MRPS15, ZNHIT3, CACNB3, PCBD2, DGCR8, TACC3, AQP10, SCAP, SRSF7, ZNF524, CENPU, RPS19,
AHCYL1, ITSN2, CEP162, FKBP2, SNRNP35, SDHAF4, ZSCAN25, NIBAN1, SP5, MACIR, HAGH, CEP164, GIN1, DOCK4, MS4A14, EFHC1, LRRC71, RABL3, LAMTOR5, DUSP11, ZDHHC14, FASTK, PTK2B, RPS6KB2, GPBP1L1,
FBXL19, NUDT16L1, VEGFA, PDSS1, TMEM233, SS18L2, TCOF1, LRRFIP2, COX8A, HROB, BRMS1L, RUMY1, BYSL, NCAPD3, KIAA0319L, H2AC12, TRIM17, MYH7B, MIA3, UBXN10, ZNF77, CP, RAPGEF2, TEF, C19orf48P,
POLH, SBDS, LDAH, PRXL2B, ZNF609, CLN8, STARD10, APEX2, GPR21, ARHGAP40, TANK, RPL22, IPO7, TFE3, PURB, TRAIP, WDR53, KIFAP3, PSMA1, THAP2, HIF1AN, CHL1, MTTP, SSBP1, CERS4,
IGLV11-55, DDX31, H2BC15, SNX18, SWT1, JMJD1C, NADK, TMEM59, SDHB, PSMD5, CACNA1A, NAT1, PSAP, MRPS14, HNRNPUL1, ACTL6A, FADS2, ATP6V0E2, TENT4B, CNOT10, FAM216A, C11orf68, RBM17, CCDC88A, ARID3B,
UBE2O, CAPN1, CHPF, SNRNP70, RAG1, EIF4A3, CFAP276, USP15, RUFY1, ZNF639, TMBIM6, SLC43A3, CACUL1, CENPK, NDUFAF3, BRD10, ODR4, BTBD19, CNTD1, POLR3A, MAST1, PACRG, RBM15B, C6orf62, SRF,
C2CD2, RPS14, SNX30, NFKBIE, ZNF432, FAM220A, MYL11, CIT, SMARCC1, NDUFA11, PTPN12, GATAD1, ARF1, TVP23B, WDR55, SEC61A2, CDK11B, CNPY3, SPACA6, TOR4A, PHF8, TMEM201, UCKL1, UBR5, ZNF169,
CBX3, KIF20A, KYAT1, EIF2S3, RRP9, CRKL, IFT70A, IFT46, CYSRT1, ERAL1, PTPN1, BAZ2B, MARF1, OTUB1, CCDC59, PLS1, PARD6A, AURKAIP1, REPIN1, FAM120B, METTL2B, F11R, TNXB, CKLF, NAPA,
RIOK2, MUTYH, SRRM2, RASSF5, WBP2, RPS8, ADNP, DUT, GRAP2, CTTNBP2, CBFB, AIFM1, ZNF789, RPIA, MMADHC, SRSF4, FBXO38, NFE2L2, RPL28, PPP1R13L, FAM110A, RANBP9, UHMK1, PCYT1A, PCM1,
CD53, CDK5RAP3, AMZ2, GSTP1, METTL25, ZNF623, RABGAP1, OLA1, MTX1, VTA1, AKAP9, TMED1, SLC25A39, UBFD1, SLC31A1, ANKRD36, FCGR2A, PPP2R3A, USP8, WNT2B, MRTO4, PALM, PRDX5, LAMTOR4, SIRAL1,
SCYL1, PEX2, SLX9, CAPZB, CHD1L, DNAAF19, SKP1, KDSR, HOXC10, GPBP1, AUH, POFUT3, TM2D3, BCL3, INTS10, WDTC1, VPS33A, ZNF473, NOL4L, WHR1, IL18R1, TFRC, FIZ1, RSBN1, CDK6,
ARFIP2, RPS6KA1, CRK, SEC22B, ZNF672, DZANK1, LBR, PPP1R35, TMEM14C, FUBP3, CALM2, PDIA4, NOS3, SCNM1, KIF21A, HNRNPD, OAZ1, SLC3A2, UXS1, PRPF38A, ANKRD53, FNTB, UXT, NBN, TRGV5,
COX6A1, BAIAP2, FAM117A, RABGAP1L, TSPOAP1, PTK6, YKT6, PTK7, KDM3B, RAB14, RPS27A, DNAJB2, HECTD3, EIF2B5, SPRTN, ARPC5, WWP1, RNF149, RREB1, ACOT7, TCF3, TRIM36, NFIA, CDC42EP4, KEAP1,
TACC1, SFT2D1, ZNF7, HADHA, DCLRE1B, ICE1, VARS2, C1RL, MANBAL, KIFC1, ATG16L1, MPLKIP, POLR2J3, POGK, GPX8, SPRR2A, ANKRD39, MMACHC, PTBP1, RAPGEF5, NTHL1, PRIM1, HBEGF, TMEM183A, CPSF3,
EXOSC10, DMAP1, CCNH, SEMA3B, SYP, MCM3AP, IMMT, VAMP4, MED18, ATG2A, TGIF1, RSPRY1, EDEM1, SUMO2, PER3, GADD45B, SMC6, PRR3, SAMD8, VSIR, SMIM14, RTRAF, DHRS13, ZFP36L2, CRTAP,
PSME3IP1, CMC1, MRPL28, TM7SF3, KDM4B, CDADC1, ARL6IP4, RASGEF1C, BHLHE40, FAM182B, DAND5, PRKCZ, PPP1R12B, ZNF430, MOV10, ARVCF, NOL9, CMC2, ITGA2B, PBLD, NSL1, PIM3, AAAS, PIK3AP1, SLC12A9,
H2BC18, TRMT44, GPR158, AP1S1, SCRN2, VPS45, ZBTB38, DGKG, STX17, CAMK1D, ZFAND6, PCBP2, SHPK, PHKB, CEP112, BAG1, RAPGEF3, C16orf95, EXOC7, ERVK3-1, TTC5, LCORL, SRP9, SRSF3, NDUFAF4,
TMEM205, INKA2, TUFM, TTC4, SLC2A4, SUMF2, BOLA3, DIABLO, RUVBL1, RAB18, GINS4, CCDC179, SLC25A46, BLOC1S3, SPMIP8, BTBD10, ZC3H13, SKI, WDR19, RSPH1, RBM28, DOT1L, KSR1, BROX, SLC25A36,
PPP2R2A, GTPBP2, TMEM198, RPS6KA2, FNBP1L, C1QL4, PNPT1, PPIL2, PPP2CA, SGO1, KDM2A, RC3H1, TBCE, PPFIA3, GLG1, TNPO3, RPL10A, MAP4K2, FER, VPS4A, POP5, PPP1R18, TMC6, API5, SMC2,
FHOD1, REL, PRCC, FDXR, NUDT21, CCDC163, ZC3H6, ARL14EP, MKRN2, CLIC1, HEXIM1, EXOSC2, TCF19, EHD1, DCAKD, CHD9, PGBD2, ZNF263, ARID1A, HMGA1, NYAP1, CHCHD2, BTN3A2, CFAP410, PES1,
CIAO2A, ARMC6, ALDOA, OSBP2, ARMH1, DNAAF3, EXOC2, ZBTB45, GRAMD1C, CRELD1, JOSD2, PPP6R3, RPL7, EEF2KMT, HM13, CFAP298-TCP10L, SUPT5H, UNC93B1, HMBS, DDA1, QKI, MYO5C, KIF2C, CUL7, LRR1,
SZRD1, CAMSAP2, ZNRF2, CDK4, ZNF611, VCL, KDM1A, RNASE4, PYCR2, MAP4, ZNF140, ACTG1, CYP51A1, PLOD1, TMEM120B, NDUFA5, SOX6, KBTBD6, CFAP20, PLEKHG2, ZNF775, HDGF, SOD2, RPL19, SAR1A,
CCDC88B, TBC1D24, ST7, NHP2, ZFPL1, SLC9A1, RAP2B, COPE, SIVA1, EVI5L, IL17RC, ACSS2, HIVEP1, BBIP1, NUP214, ITFG1, PLEC, EIF4B, DHX8, DHDDS, FAM193A, ADAMTSL5, SS18L1, TM7SF2, SCP2,
RRP1, NFYC, FCHSD2, ATM, SRGAP2C, UBTF, ZCCHC17, ADCY8, RHOT2, EEF1G, FBXW11, CTSB, TRUB2, C8G, ALDH1A2, CTDSPL2, SETDB1, COMTD1, RGS14, ECH1, CDCA8, STPG1, ADGRG6, MAFA, RADIL,
NVL, DST, BAZ1B, TMEM70, HSPE1-MOB4, MACC1, RPLP1, TP53RK, FBN3, SNX17, RAB11A, PNISR, MTCH1, PIR, NMRAL1, SOCS1, TBC1D9B, ANK3, ABCA7, ESPL1, LTN1, INSIG2, SH3BP5L, KANSL3, HELZ,
CBX2, B3GALNT2, ARID4A, TAOK3, CCDC146, PEX1, CUL9, NOSIP, RNF121, PPP1R14A, NR2F6, DCUN1D5, KAT6A, BRD8, POFUT4, PHTF1, NUCKS1, BUB1B, NPLOC4, PPOX, ADCK1, DESI2, SNAP23, CDHR3, TMEM64,
SPRYD3, KLHL28, FEM1A, RAB3IL1, TMEM222, MBTPS1, FBXO45, ATP5MJ, MAPK14, ENTREP3, MYL6B, STT3B, MED20, ARL2, SPRED2, TIMM10B, TPX2, NUTM1, NFAT5, SPDL1, FASTKD1, AFDN, CXXC1, FBXW2, KAT6B,
PXN, UBE2S, ATN1, ZNF837, RAD23B, UBE2D4, GPR85, DLC1, BST2, TSC2, MKRN3, RMND1, DNM1, EFNA3, ENO1, VPS18, SORT1, TRAFD1, TTYH3, DDX56, CUEDC2, ARMC1, NR1H3, CLASP2, TMEM38A,
VMAC, DUSP16, ATXN2L, UBE2F, VCF1, ZFC3H1, RERE, ASH2L, EEF1AKMT4-ECE2, CCDC138, SRGAP2, ATP5PD, MMAB, PDCD6, SNAP29, DHX9, ERV3-1, SKIC2, TSFM, TIPRL, CHM, HOMER2, PRRC2A, LYPLAL1, G3BP2,
ELP6, LRCH4, STUM, CDK1, AKAP3, VGF, HSPE1, RABEP2, ELAPOR1, MR1, AKT1S1, ATP5PF, CCDC8, TEX10, MTA2, ANGPTL3, SLC25A1, GTPBP3, ZNF821, SET, CDKAL1, RSAD1, UQCC1, RC3H2, HSD17B10,
UBR1, KAT5, TBC1D8, SLC25A32, LACTB, APTX, SLC39A8, EED, CCHCR1, VPS29, ZFAND3, RHBDD2, TECPR2, STX18, ARIH1, RAF1, OR14I1, ERCC1, TMEM17, PFDN5, SCAF1, IDH3A, MYRFL, SEC13, FBXO28,
PITPNM3, ANKRD36B, EEF1AKMT4, TMEM65, CENPS-CORT, CLHC1, UNK, VPS39, TRAJ30, C1orf174, PUS10, MYORG, NOP58, RTN4R, EEIG2, PEF1, LYL1, RBM45, SARS1, FEN1, NAA11, CNOT6L, PRMT1, TFR2, SNX2,
CDC5L, SGK1, TELO2, RAC3, RMND5B, LPCAT3, SQSTM1, NOXA1, STK17A, MAT2A, CTBP1, MTF2, CATSPERG, PSORS1C1, BLCAP, NCLN, TMEM238, PIH1D1, SUCO, PCF11, C2orf92, WIZ, MTG1, CARD8, C5orf47,
TAF6L, ZNF277, GTF2IRD1, SDCCAG8, FCHO1, KPNB1, PRKN, CDC45, C1orf50, SUGP2, CCDC191, FAM222B, UBR4, SLC20A2, ATP1A1, IPO9, MAP4K3, EYS, HOOK3, AIRIM, AP4B1, BSDC1, NEU1, LRTOMT, TMEM129,
C4orf46, COX20, ADAT3, GOSR2, CWC25, METTL23, DAAM1, NCAPG, CYB5D1, RGL1, HSPD1, ANKS6, SART3, DFFB, TMEM68, AP2S1, EIF2B1, TRIP10, MEAF6, AP3M1, ZNF668, FAM53C, ABHD18, DUSP21, ERI1,
COBLL1, ABCF2, RAD9B, RBM38, PCNX2, PER1, ORC1, PTOV1, ACVR1, AKIRIN2, NUBP2, DRC7, RALA, TMBIM1, U2SURP, SLC7A6, PYM1, WDPCP, CLASP1, UBE2B, WDR45, MARCHF7, TMX2, PPP1R14B, TSLIG1,
ZNF490, ITGB7, CAT, KCTD21, UBE4B, ZNF446, ST3GAL2, TXNRD1, ARL8B, CALML4, B4GALT3, GPC2, FAM185A, PIH1D2, LRP10, NUP205, IRF7, ENPP3, NRF1, CYP3A5, FOSL2, MRFAP1, SIN3B, SLC35A5, MEST,
HNRNPF, GORASP1, XPO5, SELENOH, QRICH1, RAB1A, CWF19L2, TCP10L, DNAH8, NDST2, GPKOW, SERPINB1, LPIN3, GABPA, NDUFB3, SUN2, MTMR9, KRT18, CLIP1, MRPS23, IFRD1, TUBA4A, TIPE1, SYMPK, ATXN7L1,
BBLN, OGA, MRPL16, SLC29A1, MON2, MIER1, MTHFS, ZSCAN31, ARMC7, MCRS1, GTF2H4, HYCC2, ATXN2, UBE2D2, DIP2B, ATP5MC2, TPR, ZDHHC3, MARCHF2, TJP3, PBX1, TOMM7, MTMR4, TANC1, FRYL,
CCNYL1, TP53, LRIG2, ITGA5, EXOC4, MAPK8, MTRES1, PTP4A2, ATG5, PUM3, HNRNPA3, ZNF497, RWDD3, ZNF573, ACSM3, GATAD2A, MTFR2, SF3A3, ZNF398, ARHGAP22, MYOM1, NFKBIB, GNE, PQBP1, CSTF3,
PELI1, MRPL35, TTC1, BPTF, CACYBP, VRK1, BRPF3, ZNF286A, SCYL3, SKP2, NUP155, MYLK3, ZNF76, KIAA0232, PRKRIP1, ELOVL1, CEP44, EXOC8, DNALI1, PRRC2C, OIP5, ZC3H10, TMEM200B, EXD3, HSPA1B,
SLC25A16, FNBP4, SF3B6, MAP3K11, LIN54, TAF6, HCCS, EPM2AIP1, SECISBP2L, IL6, RBM27, KLHDC2, CORO1B, METTL16, PSRC1, PPIH, CCNL1, PSMB7, PRKACA, MRPS18C, DDX18, SLC7A11, CALM1, ACTN4, ST6GALNAC2,
DOK3, RNF26, ATP5MF, SRXN1, DERL1, BCR, GEMIN5, SAP130, ABHD5, CDCA5, ARHGAP33, ANKS1B, CASS4, AMPD3, PPP1R8, RPS24, PRAME, MFN2, CEP170, APH1B, ZC3H18, ZBTB25, ZNF26, PIGV, LETM1,
SRD5A1, TRPC4, ECE2, MLH1, DDR1, MAGT1, LTA4H, NOP10, MAPKBP1, CTNS, IER2, RANBP1, SPHK1, G6PD, DDX3X, PEX16, AUNIP, ZNF25, ERICH1, GEN1, IGHMBP2, ZCCHC8, TARS3, EME1, KLK2,
TMEM127, CCNY, TPM3, BSG, SLC29A3, CLEC16A, MBOAT7, VPS51, TMEM248, COL19A1, DNAJB4, MSTO1, PPP6C, PTCD1, ARL6IP5, TIMM17B, ETFBKMT, ZBTB18, CFAP107, HNRNPL, CARS1, PXT1, MFAP3L, DPP9, SON,
ASB6, RNF213, AKR1D1, SOAT1, C18orf21, ACP2, PLPPR2, EPS8, MIB1, IQSEC1, TCFL5, SLC37A3, H2BC12, STK40, TMEM69, EIPR1, HSD17B6, ZNF646, SESTD1, CIAO1, PPP2R5D, PTEN, GPSM3, RAB3D, TEDC1,
ELL, IKZF4, CREB3L2, FKBP15, HMGN4, DSN1, AKAP8L, SF3B2, TOMM40, NUP42, RNF187, TMEM43, POLM, TMED9, ZNF117, CILK1, ORC6, ZEB2, PTCD3, NEB, BPNT1, SMIM13, NKTR, ETFDH, COA3,
RNF207, MAPK6, PCGF5, UBXN2A, IRAG2, EDC4, TOGARAM1, NUSAP1, ATP2C1, HTRA2, TBC1D17, PRPSAP1, ORC2, IRF6, VPS50, TBKBP1, RHOF, TMEM170A, KCND2, C9orf78, ZNF318, IARS2, FAM187A, ZW10, CCRL2,
ASB7, COPS2, CSNK1G1, COQ4, KRT8, RLF, COG2, NECAP2, RARS1, CHMP7, TRIAP1, MRPL55, INO80B, TOP3B, ZC2HC1C, BARHL1, ZCCHC4, ATP13A4, SNAP91, CTSH, ACBD5, WRAP53, MICU1, GABARAPL1, LGR6,
BTN3A1, ACTL6B, FOXJ3, ACAP2, ATXN7L3, PSENEN, SAT1, TNK2, KPNA6, GALM, MDP1, ZRANB2, SLC6A12, TOR1A, ARRB2, RCC2, TBL1XR1, CCDC12, C11orf21, MAST2, FBXL12, EFTUD2, SP4, CHD1, ATMIN,
IL23A, CLK2, CWC22, HLA-DMA, C12orf57, UBP1, BRD3OS, COIL, ZNF488, DCTN5, PGAP3, BANF1, SLC9C2, TNFAIP1, POLD2, ANKRD16, PAK4, DGAT1, TAF1C, TRAPPC6A, SLC35B4, KRAS, FOXN2, HEPACAM2, CNPY2,
CFAP298, MASP2, POLR1G, SYTL2, SIRT2, ANAPC16, DYNLT4, ZNF195, TRIM35, TRMT1L, ARRDC4, DALRD3, EEA1, CMTM3, PTRHD1, EIF2D, EXOC1, DNTTIP2, SNRNP40, SELENOF, RSU1, COX7A2L, NSD3, ANGPTL4, REG4,
DAGLB, MRPS28, LZTR1, PI4KA, MPP1, DIAPH3, ATP5F1D, MCFD2, WWOX, DUSP12, EIF2B3, PSMD7, ZSCAN32, MASP1, RPL15, RPA3, VCPIP1
